Organism: Candida albicans SC5314
Source: Gene Ontology annotations
Aspect: molecular function
Evidence codes: IBA biological aspect of ancestor; IEA electronic annotation

Genes annotated directly (2):
- SLA2 (Sla2p): enables, IBA
- CHC1: enables, IEA; IBA

GO term: clathrin light chain binding
Binding to a clathrin light chain.
Identifier: GO:0032051
Parent terms: is a clathrin binding
